RP3-471C18.1
Homo sapiens, miEAA, NPInter mature

microRNAs (6):
hsa-miR-130a-3p, hsa-miR-185-3p, hsa-miR-23a-3p, hsa-miR-23b-3p, hsa-miR-23c, hsa-miR-376c-3p
